Organism: Homo sapiens
Source: CellMarker 2.0
Tissue: Kidney
Condition: Renal Cell Carcinoma

Marker genes (1):
- SBSN (suprabasin): experiment (PMID 25283635)

Cell type: Tumor endothelial cell, Kidney, Renal Cell Carcinoma
Cell Ontology: CL:0000115
Papers: Suprabasin as a novel tumor endothelial cell marker. Cancer science 2014 (PMID 25283635)
